Gene group: ISWI complexes
Species: Homo sapiens
Database: HGNC gene groups
Description: ISWI complexes contain the product of either SMARCA1 or SMARCA5, co-orthologs of the S. cerevisiae genes ISWI1 and ISWI2, with one or more regulatory subunit(s). References: PMID:34736517.
Identifier: HGNC group 3336
Parent terms: subgroup of ATP-dependent chromatin remodeling complexes
Child terms with annotated genes: NURF complex (4); Chromatin accessibility complex (4); B-WICH chromatin-remodelling complex subunits (8); CERF complex (2); ACF complex (2); WICH complex (2); NoRC complex (2); RSF complex (2)

NURF complex (4):
SMARCA1 RBBP7 BPTF RBBP4

Chromatin accessibility complex (4):
POLE3, SMARCA5, CHRAC1, BAZ1A

B-WICH chromatin-remodelling complex subunits (8):
- BAZ1B (bromodomain adjacent to zinc finger domain 1B)
- DDX21 (DExD-box helicase 21)
- DEK (DEK proto-oncogene)
- ERCC6 (ERCC excision repair 6, chromatin remodeling factor)
- MYBBP1A (MYB binding protein 1a)
- MYO1C (myosin IC)
- SF3B1 (splicing factor 3b subunit 1)
- SMARCA5 (SNF2 related chromatin remodeling ATPase 5)

CERF complex (2):
- CECR2 (CECR2 histone acetyl-lysine reader)
- SMARCA1 (SNF2 related chromatin remodeling ATPase 1)

ACF complex (2):
- BAZ1A (bromodomain adjacent to zinc finger domain 1A)
- SMARCA5 (SNF2 related chromatin remodeling ATPase 5)

WICH complex (2):
BAZ1B SMARCA5

NoRC complex (2):
BAZ2A, SMARCA5

RSF complex (2):
- SMARCA5 (SNF2 related chromatin remodeling ATPase 5)
- RSF1 (remodeling and spacing factor 1)
